Organism: Rattus norvegicus
Source: Reactome, Enrichment Map gene sets
Note: members projected from human orthologs

Genes (7):
Pcna, Aurka, Bax, Gadd45a, Sfn, Ccnb1, Cdk1

Pathway: TP53 Regulates Transcription of Genes Involved in G2 Cell Cycle Arrest
Identifier: R-RNO-6804114.1
